N-Methylquipazine
Homo sapiens, Probes & Drugs

Targets (12):
- ALDH1A1 (aldehyde dehydrogenase 1 family member A1): biochemical pActivity 4.43
- CHRM1 (cholinergic receptor muscarinic 1): biochemical pActivity 4.7
- CYP1A2 (cytochrome P450 family 1 subfamily A member 2): biochemical pActivity 5.25
- HRH3 (histamine receptor H3): biochemical pActivity 6.39
- HRH4 (histamine receptor H4): cellular pActivity 5.16
- HTR3A (5-hydroxytryptamine receptor 3A): biochemical pActivity 8.52
- HTR3B (5-hydroxytryptamine receptor 3B): biochemical pActivity 8.52
- HTR3C (5-hydroxytryptamine receptor 3C): biochemical pActivity 8.33; cellular pActivity 8.52
- HTR3D (5-hydroxytryptamine receptor 3D): biochemical pActivity 8.33; cellular pActivity 8.52
- HTR3E (5-hydroxytryptamine receptor 3E): biochemical pActivity 8.33; cellular pActivity 8.52
- KDM4E (lysine demethylase 4E): biochemical pActivity 4.6
- THPO (thrombopoietin): biochemical pActivity 5.0
